Transcription factor: mab-5 (Homeobox protein mab-5)
Organism: Caenorhabditis elegans
Source: TFLink, small- and large-scale evidence

Targets (2191):
ran-1 vab-10 syf-2 aakb-2 alg-5 ife-4 sms-2 cav-2 frm-10 npp-23 cec-3 eif-1 ucr-2.1 spat-2 atfs-1 dhs-16 rnp-2 glb-22 trpp-10 vps-35 ugt-63 nsun-1 scyl-1 rsp-5 nhr-69
zyx-1 eif-2Bgamma gsp-2 dnj-1 scpl-3 cox-4 npp-25 spe-48 flcn-1 msra-1 lpr-4 ipla-7 zmp-3 rps-17 tiar-1 rps-18 manf-1 bag-1 clec-102 set-21 ida-1 sys-1 ptr-6 vbh-1 nsun-5
vps-37 cyk-3 sym-3 rnh-2 mig-22 rde-8 pat-4 clp-4 rbmx-2 tag-325 pro-1 ced-9 pfs-2 ssl-1 hil-3 pfd-3 hsp-60 vha-13 del-1 mff-2 lpd-6 hxk-2 nath-10 dpy-30 zen-4
atp-1 amph-1 num-1 klp-20 fipr-22 mboa-7 pcca-1 hel-1 twk-8 tag-280 coh-1 unc-30 stau-1 grl-17 daf-1 rpl-35A snx-3 mev-1 unc-82 dhhc-7 dot-1.1 let-858 ccdc-47 txdc-12.1 miz-1
ifbp-1 pbs-7 haao-1 rnf-1 rsp-3 snrp-40.1 ippk-1 rbm-3.1 hrg-1 dnj-12 gon-4 nfya-1 tbc-14 kle-2 daf-19 immp-1 kars-1 pmt-1 npp-20 rpl-7A set-16 lpr-3 tag-52 noca-1 sel-9
prp-8 cam-1 cmk-1 nep-21 din-1 sec-61.A dmd-6 ttb-1 ints-2 ahcy-1 mekk-3 xpo-3 cdc-73 act-4 sor-3 col-185 plc-1 tag-342 mex-1 idhg-1 strm-1 cku-80 abhd-3.2 unc-80 rsp-7
sars-2 smc-6 zig-7 pals-27 atf-6 tig-2 cdk-1 uev-1 ttll-4 rpl-4 vps-2 pptr-1 swt-3 dpy-28 igeg-2 lev-9 pcaf-1 lea-1 col-84 jhdm-1 syx-2 act-3 bud-31 kin-1 rbd-1
aars-1 nhr-135 ari-1.4 hsp-3 ccar-1 rpl-14 ztf-3 rga-1 spe-17 srv-7 icd-2 spcs-2 prx-19 mrck-1 ani-1 nmat-2 lin-53 aco-2 hlh-11 alh-8 emre-1 sop-3 rps-6 gta-1 mrps-18B
syg-1 nhr-87 pat-12 pqn-87 rpl-6 chil-24 ugt-49 cyp-34A8 tag-72 sld-2 hda-11 pqn-72 him-4 nspe-8 pghm-1 lpr-2 twk-29 unc-11 tin-9.2 eif-1.A insc-1 vha-12 cts-1 mup-2 his-72
adm-2 xol-1 tmed-4 rps-25 elpc-2 hira-1 sep-1 apa-2 rmh-2 cec-1 jun-1 vps-32.1 nbet-1 ctl-3 rps-28 cic-1 col-38 rpl-10a zyg-8 nasp-2 hecd-1 imb-3 bra-1 lec-4 nlf-1
dcaf-1 suco-1 pyr-1 efhd-1 attf-2 mce-1 unc-40 cap-1 tlf-1 cls-2 cdc-14 eif-3.I flp-23 lin-9 spas-1 Y73E7A.6 cox-6C grl-7 dre-1 rpl-10L rpl-28 cdk-4 taf-8 col-55 rrsr-1
uri-1 ent-1 rps-26 mafr-1 eif-6 col-117 arx-5 pkn-1 fipp-1 pak-1 pbs-3 rab-3 snfc-5 cup-14 plpp-1.2 rpl-41.2 mrpl-55 isp-1 ulp-4 nhr-64 arp-1 rskn-2 mif-3 taf-10 bra-2
nurf-1 chup-1 shw-1 atp-4 ceclc-5 micu-1 ddx-15 calm-1 stt-3 vps-24 aly-2 nhr-49 spch-2 rpsa-1 baz-2 hpo-8 ubc-21 asp-13 knl-1 cec-5 mob-3 snu-23 rbg-3 ubxn-1 mrpl-1
rga-4 sgt-1 ugtp-1 glr-6 cyn-4 hmgs-1 unc-7 lsm-5 vps-36 ints-9 gcy-35 cul-4 rps-5 gly-5 sup-17 mdl-1 tag-77 drap-1 mig-39 nduf-9 ldp-1 ekl-5 acl-2 exo-1 fkb-6
mpz-5 pfd-6 rpl-21 rsr-1 eif-3.D gcl-1 acs-16 hinf-1 sco-1 cgh-1 rps-29 akt-2 sup-37 haf-2 slc-17.9 twf-2 nadk-2 sur-7 kin-32 xpa-1 apy-1 rpl-30 sms-1 cyc-2.1 his-48
asg-2 mccc-1 dur-1 cap-2 parn-1 rps-3 ldh-1 hpo-9 cutl-5 cutl-15 dnj-13 acr-2 gly-12 cdk-11.2 exoc-8 cey-4 dad-1 cyp-33A1 unc-45 amx-3 mix-1 hpr-9 thoc-5 nhr-12 egl-44
spe-39 nhr-48 erd-2.1 did-2 cit-1.2 cdr-4 ubc-25 chk-1 unc-1 ubl-5 spr-4 grsp-1 rbc-2 bath-40 pab-1 ccm-3 rpb-4 daf-3 paqr-2 fubl-3 mab-5 bbs-9 nefr-1 ppfr-1 acs-21
islo-1 rplp-0 arrd-19 fkb-1 best-14 inx-13 rgs-1 trpp-9 mat-1 ekl-4 aat-3 mrpl-45 trr-1 crh-2 cox-14 mrpl-28 unc-115 dnj-19 sec-61.B eat-17 lmp-1 mdh-2 cyp-33C9 pqn-18 pcm-1
ego-2 seb-3 vps-25 xbx-6 rpl-12 ubc-7 srpa-68 tgn-38 nsf-1 abts-3 ubc-6 pole-4 rgr-1 mrpl-12 aps-2 djr-1.2 gst-42 mdf-1 zig-1 prdx-2 mfsd-6 gtsf-1 utp-20 cpf-2 dyc-1
rpn-11 cebp-2 rpl-3 paa-1 ent-2 sea-2 sod-3 bet-2 rps-27A kgb-1 ubql-1 coa-5 tin-9.1 wip-1 mab-23 dhhc-9 lsy-12 lec-1 swsn-6 lin-54 tba-1 ints-4 tdo-2 spi-1 vha-1
snn-1 mai-1 lin-17 rpb-11 ttc-4 gcn-1 rpl-24 aak-2 hrpa-1 del-10 rbg-1 rpn-3 emr-1 plp-2 vhp-1 nfx-1 nhr-142 lntl-1 hlb-1 nep-25 oat-1 larp-1 hsp-6 rpl-35 glrx-10
cacn-1 dhs-30 sdc-2 hsr-9 seip-1 mrps-34 snr-4 mdt-6 gex-3 akap-1 rpl-32 mig-5 mtx-1 sng-1 nol-56 pbrm-1 dhhc-4 ant-1.1 efr-3 oga-1 smn-1 hpo-30 cyp-13A5 fbxa-153 inx-1
set-4 aakg-5 bre-5 mpdu-1 tag-65 rmd-2 rps-7 srh-16 cdo-1 nol-58 gss-1 lin-22 hcp-6 nrd-1 tars-1 imb-1 srh-269 srpa-72 srh-2 sds-22 lin-18 unc-23 pat-6 allo-1 hlh-1
txt-13 tufm-2 smr-1 mask-1 rbg-2 clip-1 hsp-70 imb-2 ska-1 ribo-1 ufbp-1 gsp-1 mrg-1 isw-1 sna-2 fbxc-44 suox-1 fat-6 sec-24.1 nhr-19 tpp-2 ttc-7 nhx-9 dlk-1 chaf-2
efa-6 pdi-3 nhr-32 ifg-1 cpf-1 cul-3 unc-3 ucr-2.2 csb-1 mlcd-1 mut-16 spg-7 lim-9 lron-8 crt-1 nemp-1 slcr-46.3 gex-2 ceh-12 rps-15 srh-89 suca-1 top-2 acs-19 snap-1
nhr-68 lact-1 toca-1 gln-3 pdi-2 magu-1 hrpk-1 alh-1 tent-5 col-43 ost-1 klp-7 npp-6 wee-1.3 metl-17 cJTB-like nac-3 mrpl-17 snt-3 ctsa-1.1 mzt-1 rpt-6 ipla-6 srsx-38 egl-4
rps-3A tbg-1 ppm-1.H mics-1 wrb-1 pde-6 rad-23 enu-3.2 svh-5 nipi-3 vha-19 ned-8 reps-1 erfa-1 dnc-3 cbp-1 fmi-1 cah-3 arv-1 rpn-1 sir-2.1 sqd-1 zip-2 phip-1 aqp-2
baf-1 ddx-17 ipla-2 npp-19 daf-15 athp-1 wdr-46 ceh-93 coa-4 rsr-2 dnc-1 hum-2 rde-4 nhr-152 eif-3.J rpl-23A.2 igcm-4 rpn-2 snf-6 spt-5 vab-1 rde-3 unc-73 kin-2 arf-6
srz-42 pals-22 dcn-1 pigm-1 dpy-26 zip-9 unc-16 npp-13 bpnt-1 acr-7 ifb-1 pch-2 cyc-1 kcc-2 grsp-2 dvc-1 rpn-9 slc-25A29 swsn-4 pan-1 maea-1 ints-1 dyn-1 zyg-1 aipl-1
hst-2 bli-6 abf-6 cup-16 abu-13 ash-2 syp-3 nit-1 dna-2 lem-4 inx uba-5 praf-3 rgef-1 gstk-1 elt-3 kbp-5 snpn-1 abtm-1 col-111 ztf-17 krr-1 C51G7.5 bath-42 trm-2A
unc-25 mcm-4 lst-1 madf-11 cla-1 mrps-9 nep-26 idh-2 pcrg-1 mdt-18 kdin-1 ham-3 rpl-31 nhr-1 mrps-28 ivph-3 thoc-3 dsh-1 aka-1 vps-60 chin-1 unc-14 exoc-7 tbc-6 gst-27
sre-23 mek-5 ptp-3 rsp-1 iscu-1 bir-1 oaz-1 ztf-7 dus-2 lin-15B memb-1 pie-1 plpp-1.3 dpy-10 mab-9 sas-4 ntl-11 rsp-2 col-63 htz-1 acl-6 ptr-24 letm-1 mlc-5 metl-2
dnsn-1 vps-51 srd-4 edc-4 unc-27 unc-33 nmad-1 ubxn-3 mog-4 vha-14 hcp-1 adk-1 sop-2 cel-1 zipt-9 gpr-2 prcc-1 rpn-7 tbb-1 rps-4 pxf-1 eat-16 cct-8 msa-1 wdr-23
try-4 mep-1 lin-46 cka-2 phf-34 bpl-1 arrd-18 lev-8 syx-16 mei-1 mrps-27 arx-4 icp-1 got-2.2 copz-1 gsr-1 tag-353 rbf-1 mrpl-47 unc-49 pqn-70 ben-1 ife-2 tkr-3 hxk-3
prkl-1 czw-1 klf-3 zoo-1 zfp-1 mps-3 akir-1 cab-1 srbc-67 oig-1 rha-2 rnst-2 lin-35 tag-278 exos-9 coa-3 bath-15 sma-9 otub-2 smc-5 cwn-1 csn-1 adr-1 unc-69 snr-6
madf-2 ccf-1 taf-7.1 imph-1 ttr-17 lron-12 erfa-3 lnp-1 cdc-7 tasp-1 nhr-25 pir-1 akap-17A dagl-2 toe-1 cdc-6 npp-18 grld-1 dnj-28 hmg-6 twk-43 lpd-9 rpt-1 mom-1 atad-3
sdc-3 eel-1 hmg-1.1 pfn-2 sid-5 rpl-5 twk-17 pfd-1 fnta-1 ifet-1 grk-1 ltd-1 fbxb-58 arf-1 srw-145 lin-40 atg-3 icd-1 unc-76 smg-1 sue-1 arx-6 paqr-1 dnj-8 klp-11
unk-1 rec-8 mctp-1 soc-2 acy-1 rpl-18 rps-13 cox-5B sws-1 hsp-12.6 pak-2 snx-27 phf-14 algn-5 puf-9 hmg-11 gld-3 pqn-21 tag-30 nhl-3 tns-1 mrt-2 psf-1 ddx-19 sma-2
rpl-18A pld-1 tipn-1 psf-2 pcn-1 bcl-7 bath-39 hrpu-1 col-50 mig-38 mrpl-49 ent-6 fkh-7 hpr-17 rbr-2 ntl-2.1 idha-1 tln-1 cdl-1 ccch-3 hint-3 fan-1 let-607 swt-1 hat-1
rog-1 tsn-1 rsa-1 cox-5A best-1 pro-3 sri-19 ran-4 best-23 rpoa-12 ostf-4 unc-26 mtcu-2 dohh-1 sup-35 grd-9 sas-6 col-33 klp-15 enol-1 sup-26 rtfo-1 arx-3 pqn-71 str-198
hid-1 snx-13 atf-2 timm-17B.1 pgal-1 eea-1 wrt-3 nfki-1 lpd-3 nuo-2 hsp-16.41 pcmd-1 snu-66 prp-31 ddo-2 ddp-1 taf-4 iff-2 unc-43 ncs-4 unc-37 fce-2 mtm-5 maco-1 abcf-2
hsb-1 lin-36 unc-36 egl-19 riok-2 lin-28 ceh-20 nra-3 nhr-119 dnj-29 lron-3 lgg-1 let-70 coq-3 uba-2 kin-3 hrpu-2 tag-124 let-716 sdha-1 sqv-1 cct-2 lec-5 cogc-2 serp-1.1
rsks-1 tram-1 dpy-23 cct-6 rpl-23 mcp-1 cup-2 ehbp-1 aps-1 rpl-36 pisy-1 mes-6 rsp-8 ubr-4 btb-14 mdh-1 vps-28 arp-11 tsp-7 egl-21 tbb-2 fic-1 nhr-47 gst-7 fkh-9
aha-1 epg-7 hgap-2 sec-61.G mbf-1 gcy-33 met-1 istr-1 npax-4 dip-2 yap-1 smc-3 npp-8 lgg-2 gob-1 rfc-4 try-3 prk-2 gst-31 unc-83 pde-4 rps-12 zhit-1 adpr-1 slc-25A42
spn-4 ant-1.2 cpz-2 kin-4 rocf-1 pqn-80 apt-9 daf-2 spr-3 clh-5 rpb-6 eor-2 lap-2 clpp-1 misc-1 rig-6 txdc-9 wapl-1 snx-1 drr-2 mrpl-9 ubxn-6 plrg-1 unc-47 pid-3
pgph-3 dpy-31 sto-4 bre-4 tmbi-4 C51G7.1 slc-30A9 plk-1 pxd-1 atg9 him-1 ekl-6 atgp-1 nucb-1 lin-29 gpa-1 rbm-39 sec-16A.1 saeg-1 npp-14 pix-1 ssb-1 cnnm-5 smu-1 maa-1
xrep-4 symk-1 hsp-16.2 rbc-1 cpt-2 tlp-1 ire-1 dao-5 pdi-6 ima-3 ptp-2 ssup-72 rpy-1 hrpf-2 gyf-1 eif-2Bbeta spt-16 tctn-1 tres-1 fib-1 nhx-3 mppb-1 rnf-121 Y74C10AM.1 lin-13
cnk-1 rfl-1 acer-1 scpl-1 eef-1B.2 pri-2 hip-1 bca-1 strl-1 jmjd-3.1 ivns-1 arid-1 enpl-1 nfyc-1 scd-1 trap-1 vps-52 calf-1 fbxc-23 eef-1G umps-1 copg-1 rsf-1 pxmp-4 cct-5
plk-2 rps-21 rib-2 cit-1.1 smu-2 rheb-1 rpoa-1 mel-46 szy-2 brc-1 dpm-3 rab-18 bgal-1 cyn-10 cnnm-2 ile-2 txbp-3 mett-10 sec-5 gfi-2 san-1 lect-2 pus-1 tnt-3 acl-9
acl-1 mmcm-1 crh-1 mdt-1.2 etr-1 rps-15A acdh-3 npp-2 cct-7 smp-2 timm-23 ift-81 rps-9 col-2 elks-1 cox-10 dog-1 myrf-1 dnj-7 pkc-3 unc-112 lgl-1 btf-1 adh-1 sri-18
pxl-1 cyp-13A2 cdc-48.1 sri-5 klc-1 duo-3 snt-4 pen-2 ceh-13 fbxb-72 sel-10 ndc-80 sir-2.2 kel-1 cpn-3 pfd-5 snf-11 smg-8 eef-2 rab-1 lst-5 srgp-1 usp-14 ipgm-1 cids-2
eef-1B.1 sad-1 nhr-256 trap-2 rbm-25 pfkb-1.2 pas-4 ceh-39 cht-3 madf-10 cox-6B app-1 srr-10 plp-1 fbxc-33 ubc-12 pole-1 lsy-13 knl-3 gbb-1 mtch-1 hrde-4 mdt-22 col-184 gut-2
ric-19 hst-6 pyk-2 hmp-1 dhs-8 lin-10 ttn-1 rde-10 exos-2 rab-7 nhx-8 hrpr-1 nxf-1 lsm-7 rpl-22 lgc-45 his-24 sptl-3 vig-1 tcab-1 mlk-1 rps-11 gakh-1 har-1 nkb-3
rgs-5 tost-1 erh-1 pbs-2 dbt-1 mig-13 cal-4 disl-2 teg-1 taf-5 trap-4 asb-2 lpd-2 rpl-29 pkg-2 eaf-1 scc-1 lex-1 cas-1 rpb-8 set-2 rom-5 kat-1 lmtr-3 casy-1
mcm-10 gpap-1 ubxn-2 evl-18 dnj-14 snb-1 gei-1 dpy-20 par-2 idhb-1 lin-61 ssu-2 rps-20 ttx-7 piit-1 epc-1 ppm-2 fbxa-61 par-5 ist-1 spdl-1 hst-3.2 nlp-4 uggt-1 tmed-1
rcor-1 abcf-3 spc-1 ahsa-1 lbp-9 dpy-22 lin-14 dnj-16 gtbp-1 zif-1 fbxa-120 romo-1 bcc-1 unc-29 rpb-10 tba-2 fbxa-90 clec-149 utx-1 imp-3 nhr-80 fau-1 nspc-17 pash-1 lin-25
snpc-3.4 cri-1 dur135 prk-1 taf-7.2 dpl-1 vnut-1 lbp-4 cnb-1 sam-4 unc-62 evl-14 kbp-4 dnj-20 gdh-1 sftb-1 kup-1 cpd-2 vha-8 dcp-66 kin-20 aspm-1 rpb-12 cccp-1 cept-2
car-1 phm-2 lmd-3 cpi-2 col-8 aqp-7 let-711 mrps-10 fars-1 isy-1 pck-1 lmd-2 mrps-17 skr-1 rpl-13 slc-36.4 col-71 tap-1 pbs-1 scc-3 mel-26 xbp-1 ral-1 zmp-2 aman-2
nrde-2 mig-1 cdk-5 rbm-12 aip-1 rbpl-1 rad-54.L mef-2 pyp-1 tag-196 cogc-6 clu-1 him-19 tmem-107 sip-1 rab-11.1 dhs-25 maph-1.1 pdhk-2 tos-1 znf-598 ife-3 ztf-9 ruvb-2 ccnk-1
iglr-1 pes-9 ckb-4 cpg-9 gfi-3 mogs-1 rpl-17 fbxb-85 elb-1 pes-5 mab-20 rpl-36A ska-3 unc-59 cdt-1 hil-1 snpc-4 sdc-1 cyn-8 rars-1 rpn-5 ins-39 cpz-1 cdkr-3 srh-76
cogc-4 mrpl-23 apb-1 eif-3.C ain-1 rhy-1 eat-18 sulp-8 FKBP-2 ucr-1 wah-1 eif-2gamma hum-5 eif-3.G dli-1 usip-1 nra-2 atg-18 dnj-25 hmg-1.2 spr-2 set-17 ubc-3 rgs-6 znf-207
str-176 impt-1 bub-1 slrp-1 rhgf-1 orc-5 gly-13 zipt-1 mrpl-36 tcer-1 nmt-1 vdac-1 kvs-3 ppm-1.G plin-1 cdk-8 mtss-1 air-2 tag-68 nhr-50 rpb-5 hsp-110 marb-1 nra-4 vpr-1
fipr-21 ift-43 nuo-1 exc-7 clec-104 dnj-9 dhhc-1 nape-1 sym-4 fipr-17 acs-20 fbxa-141 swsn-3 atp-3 lron-10 wht-3 prmt-1 snt-5 dlst-1 attf-3 cls-3 mak-2 trap-3 ubq-2 nhr-21
prp-19 acdh-9 hrpf-1 nlp-8 nhr-105 syd-9 fkb-2 fubl-1 aagr-3 ajm-1 vps-20 nhr-78 jph-1 srh-17 snr-2 his-2 pifk-1B exos-4.1 ipp-5 ncs-3 pabp-2 kin-29 icl-1 unc-53 daf-31
nhr-228 ttr-36 fust-1 ppk-1 sbt-1 exos-3 cest-5.1 ech-2 ocrl-1 rad-54.L2 col-86 lst-6 thoc-7 ubq-1 snr-1 vha-9 dhs-2 syx-5 tag-281 epn-1 sec-3 swsn-1 wve-1 glit-1 abhd-5.2
klp-16 sar-1 ccz-1 alh-3 hars-1 vps-4 mans-3 rae-1 rft-2 supr-1 gmn-1 mrps-7 eif-3.B hpl-1 air-1 grsp-3 rab-14 mvb-12 aakg-3 sec-22 pafo-1 mex-5 gsa-1 ttbk-7 atg-9
usp-39 vha-15 alh-4 tmd-2 mib-1 bmy-1 rde-2 snpc-1.1 glt-1 klp-18 chpf-2 nhx-5 rpl-38 cyn-3 shk-1 hil-2 agef-1 lgg-3 sec-8 sax-2 sma-5 kbp-3 lin-59 unc-46 pms-2
nnt-1 math-33 pola-1 eif-2Bdelta gpa-9 let-418 agxt-1 ero-1 polh-1 lgc-31 lido-7 rpl-11.2 nhr-255 smc-4 rpl-34 pkc-1 dis-3 pqn-51 taf-6.2 npp-3 cerk-1 ears-2 rpa-2 unc-94 spat-3
pin-2 snr-3 npp-10 rabs-5 sgn-1 tep-1 rap-1 daf-16 cri-2 lpd-7 pas-1 bath-10 ile-1 zipt-11 algn-14 mog-3 haf-3 sucl-1 rpl-37A nhl-2 rfp-1 pcf-11 rpn-6.2 jnk-1 syd-2
act-1 cysl-1 txt-14 nol-10 him-17 mrpl-15 set-26 rad-51 emb-1 nhr-40 bcat-1 tdp-1 imp-2 bckd-1A sma-1 sfxn-1.2 mboa-3 hil-7 tsp-21 tbcd-1 pqbp-1.1 cfim-1 nprt-1 sti-1 phb-2
agt-2 unc-85 nhr-94 ubr-5 efl-1 lin-38 clsp-1 lem-2 let-721 nhr-120 nap-1 madf-9 mrps-25 tub-2 sta-1 ugt-18 twk-5 mes-2 clec-103 chch-3 rpn-12 bath-36 ubc-9 acs-12 rbm-26
gen-1 lrk-1 cle-1 taap-1 rpac-19 rga-8 acin-1 nhx-1 egl-27 natc-1 ndk-1 npr-23 rbm-3.2 zwl-1 hda-6 prx-1 ints-11 cdgs-1 wwp-1 atp-2 aqp-9 eas-1 fubl-2 farl-11 rgs-4
pry-1 ptr-4 jkk-1 cdk-9 scav-3 rsl-24D1 nfi-1 usp-3 hpo-29 eef-1A.1 grp-1 lin-39 orc-1 kel-3 rpt-4 cec-4 atn-1 col-160 cogc-8 tsp-12 twk-25 btbd-10 lit-1 unc-105 glb-10
gtf-2H3 smgl-2 ubc-22 got-1.2 ama-1 rpl-15 rab-5 dnj-10 spon-1 dlc-1 arf-5 mrpl-37 tiar-2 frg-1 fbxa-116 ccch-1 acc-4 ima-1 hyl-2 mdf-2 dpy-27 mrps-35 gpc-2 pitr-1 sec-31
lsm-1 gad-1 urm-1 abcf-1 spds-1 his-3 wts-1 cpsf-1 lsy-2 cct-1 perm-3 dhs-11 fbxa-145 ergi-3 emc-6 rund-1 nxt-1 ttr-35 hut-1 rbx-2 glb-1 dnc-2 rpl-19 rom-4 xnd-1
nspe-2 tra-4 elp-1 nmtn-1 lis-1 ilys-4 try-5 sas-5 lact-9 rpl-8 rbm-5 lin-49 taf-11.3 teg-4 alh-9 rnp-6 gei-6 his-1 gmeb-1 iff-1 mif-4 SRP54 mcrs-1 mtrr-1 pde-12
sec-15 fum-1 hlh-30 ran-3 dnj-22 phb-1 copb-2 alh-2 dscc-1 unc-108 tim-1 hex-3 tag-123 stip-1 tomm-20 tftc-1 cogc-3 nstp-10 acs-4 wrm-1 myrf-2 sec-16A.2 gldc-1 srbc-3 rps-8
mau-2 dhhc-10 ufd-3 egl-30 riok-1 egg-5 ppgn-1 cpna-5 gck-1 ech-4 unc-130 clic-1 mbk-2 ugt-50 unc-18 crn-7 ril-1 zip-1 gly-9 ags-3 dsl-1 swp-1 suds-3 srd-34 ima-2
alg-2 mdt-26 rpl-39 max-1 scc-2 acr-14 rsp-6 hsp-90 rpt-2 ints-5 tbc-11 rin-1 mrs-2 mnk-1 rpb-7 pxn-1 glo-4 clec-53 mrpl-40 srd-5 rme-4 nos-3 chd-7 ppk-3 tom-1
nola-3 bath-38 zig-6 wdfy-3 epg-6 mrps-18C ceh-38 ran-5 nhr-66 rfc-2 npp-12 lin-7 cest-26 ncs-2 rpl-26 glr-3 ncbp-1 mrpl-35 mtm-9 pho-11 unc-89 fld-1 vps-39 cnt-1 aps-3
pde-2 vang-1 cye-1 rsu-1 lfi-1 jtr-1 tbc-1 lin-23 snr-7 sft-4 metl-1 enu-3.1 zip-4 rpl-7 cyb-1 hpo-35 ogt-1 drh-1 atp-5 cdk-7 pqn-59 sqv-3 dnj-11 cyn-1 simr-1
dhhc-14 rps-19 asic-2 rha-1 mbk-1 git-1 tag-275 larp-5 sqrd-1 acs-17 sqv-4 jmjd-1.2 atx-2 gtf-2E2 tre-1 dsh-2 mpz-1 mrps-16 ced-5 atg-16.2 zfp-3 asd-1 cash-1 rpb-3 gcy-11
acs-2 algn-13 ric-3 rps-23 fahd-1 cisd-3.1 kin-10 hcp-3 tlk-1 ndx-6 pptr-2 gcc-1 clec-87 eif-3.E dgk-2 ncs-5 tag-340 ufd-2 hot-6 shc-1 mcd-1 chmp-7 moag-4 pqn-27 spo-11
ragc-1 rskn-1 rps-24 lig-4 mut-15 metl-6 szy-20 sly-1 ptr-15 npp-22 lir-3 madf-8 spr-1 pnp-1 ftt-2 cebp-1 rbbp-5 patr-1 pat-10 hsp-1 spd-2 pqn-41 sdz-35 ify-1 hach-1
rps-10 crn-1 tmed-10 pigb-1 pcyt-2.2 tfg-1 dnj-5 swt-6 spd-5 mrps-21 sftd-3 lin-5 str-12 smo-1 vps-50 adm-4 mars-1 tps-1 let-630 lem-3 rpl-9 par-1 act-2 mma-1 tag-294
ppm-1.A aqp-10 pinn-1 nac-1 rps-27 rbm-7 nduf-2.2 ari-1.1 immt-1 apg-1 nog-1 taf-3 mis-12 npax-1 pig-1 tyr-3 knl-2 taf-12 eps-8 csc-1 agl-1 let-99 vha-16 txt-5 orc-3
spk-1 jmjd-4 rps-14 mdt-19 pqn-62 dld-1 calu-2 ric-7 trm-1 ave-1 snt-2 mrps-24 atf-4 spcs-3 mig-17 toh-1 nlt-1 epg-8 ech-5 vars-1 mtm-3 pab-2 pnn-1 tbcb-1 ctf-4
gpd-2 hyls-1 emb-5 gpdh-2 malt-1 pph-4.1 rsd-3 ptrn-1 npp-7 unc-50 daf-10 mel-28 nifk-1 cyn-7 algn-10 gmps-1
